Organism: Mus musculus
Source: TFLink, small-scale evidence

Targets (3):
- Il17a (interleukin 17A): inferred by curator [TRRUST]; PMID 29087512, 18701084
- Oxt (oxytocin): inferred by curator [TRRUST]; PMID 29087512, 9343308
- Ren1 (renin 1 structural): inferred by curator [TRRUST]; PMID 22278040, 29087512

Transcription factor: Nr2f6 (nuclear receptor subfamily 2, group F, member 6)
